Organism: Xenopus laevis
Source: Alliance of Genome Resources disease annotations
Evidence codes: IEA electronic annotation

Associated genes (3):
- rora.S (RAR related orphan receptor A S homeolog): implicated via orthology, IEA based on RORA (Hsa)
- rora.L (RAR related orphan receptor A L homeolog): implicated via orthology, IEA based on RORA (Hsa)
- npsr1.L (neuropeptide S receptor 1 L homeolog): implicated via orthology, IEA based on NPSR1 (Hsa)

Disease: nocturnal asthma
A chronic asthma that is characterized by significant decline in pulmonary function and increase of airway inflammation at night. During sleep, recumbent posture causes a reduction in the lung volumes, respiratory muscle tone, and lung compliance. The overnight physiological abnormalities include: increased airway inflammation and decreased steroid responsiveness, increased pulmonary capillary blood volume, functional differences in blood/air volume ratios and mechanical coupling of the parenchyma to the airways.
Identifier: DOID:0080826
Parent terms: is a chronic asthma
